Gene set: G58802FE
Species: Homo sapiens
Database: Harmonizome dataset GlyGen Glycosylated Proteins
Link: https://glygen.org/glycan/G58802FE
Set type: glycan
Association: protein-ligand (chemical) associations curated from protein association studies
Measurement: association by literature curation

Genes (8):
- VTN (vitronectin)
- LAMP1 (lysosome associated membrane protein 1)
- FMOD (fibromodulin)
- BGN (biglycan)
- COL12A1 (collagen type XII alpha 1 chain)
- FN1 (fibronectin 1)
- IGSF8 (immunoglobulin superfamily member 8)
- LRP1 (LDL receptor related protein 1)
